CTDK-1 complex
Aspergillus nidulans FGSC A4, Gene Ontology annotations

A positive transcription elongation factor complex that comprises the CDK kinase CTK1 (in budding yeast), Lsk1 (in fission yeast) (corresponding to the Panther PTHR24056:SF39 family), a cyclin and an additional gamma subunit (corresponding to the InterPRO entry IPR024638).

Identifier: GO:0070692
Synonyms: C-terminal domain kinase I complex; CTDK-I complex; Ctk complex
Parent terms: is a cyclin/CDK positive transcription elongation factor complex
Aspect: cellular component
Evidence codes: IBA biological aspect of ancestor; IEA electronic annotation

Genes annotated directly (1):
- ANIA_06312 (CTD kinase subunit gamma): part of, IBA; IEA
